GO term: glucuronate-2-sulfatase activity
Species: Danio rerio
Database: Gene Ontology annotations
Description: Catalysis of the hydrolysis of the 2-sulfate groups of the 2-O-sulfo-D-glucuronate residues of chondroitin sulfate, heparin and heparitin sulfate.
Identifier: GO:0015024
Synonyms: glucuronate-2-sulphatase activity
Parent terms: is a sulfuric ester hydrolase activity
Aspect: molecular function
Evidence codes: IBA biological aspect of ancestor; IEA electronic annotation; ISS sequence or structural similarity

Genes annotated directly (1):
- arsk (arylsulfatase family, member K): enables, IEA; ISS; IBA
